Non Rare Thrombophilia
Homo sapiens, Enrichr library GeDiPNet 2023

Set type: genes associated with a disease
Resource: http://gedipnet.bicnirrh.res.in/

Genes (10):
F12 PROZ F5 PROCR SERPINA10 PROS1 PROC MTHFR PLAT F2
